Organism: Macaca mulatta
Source: Gene Ontology annotations
Aspect: molecular function
Evidence codes: IBA biological aspect of ancestor; IEA electronic annotation

Genes annotated directly (5):
- EHMT2: enables, IEA
- EZH1 (enhancer of zeste 1 polycomb repressive complex 2 subunit): enables, IEA; IBA
- EZH2 (enhancer of zeste 2 polycomb repressive complex 2 subunit): enables, IBA; IEA
- JARID2 (jumonji and AT-rich interaction domain containing 2): contributes to, IEA
- NSD3 (nuclear receptor binding SET domain protein 3): enables, IEA

GO term: histone H3K27 methyltransferase activity
Catalysis of the reaction: S-adenosyl-L-methionine + histone H3 L-lysine (position 27) = S-adenosyl-L-homocysteine + histone H3 N6-methyl-L-lysine (position 27). This reaction is the addition of a methyl group to the lysine residue at position 27 of the histone H3 protein.
Identifier: GO:0046976
Synonyms: histone H3K27 methylase activity; histone lysine N-methyltransferase activity (H3-K27 specific); histone methylase activity (H3-K27 specific); histone methylase activity (H3-K56 specific); histone methyltransferase activity (H3-K27 specific); histone-H3K27 methyltransferase activity
Parent terms: is a protein-lysine N-methyltransferase activity; is a histone H3 methyltransferase activity
Child terms with annotated genes: histone H3K27 trimethyltransferase activity (3); histone H3K27 dimethyltransferase activity (1)
